# Hypothalamic medial zone

Organism: Mus musculus
Source: Enrichr library Allen Brain Atlas
Set type: genes expressed above or below the brain average in a brain structure
Resource: http://www.brain-map.org/

Up-regulated or higher (301):
Ecel1, Foxb1, Ssr1, Mrgprx2, Nts, Mtx2, Rcn1, Cst11, Pkp3, Prmt2, Nupr1, Tmed4, Il4, Mkrn1, Egf, Galr1, Taf9b, C2, C16ORF52, Ddx55, Crabp1, Alpk3, Hyal1, Gabrq, Myl12b,
Rbbp6, Ddx39a, Fam161a, Zfp346, Pold2, Hoxa10, Ccnb1, Cd99l2, Gpx3, Masp2, Gtf3c2, Erp29, Ar, Tex22, Cish, Adamts2, Bub3, B4galt4, Aadac, Slc5a11, Trappc5, Wdr55, Etaa1, Lin28b, Adamts1,
Prpsap1, Mef2a, Dlx1, Gal, Arhgap6, Crebzf, Spint2, Il4ra, Mylk, Tyrp1, Aadat, Gpr50, Itgb6, Ctxn2, Ets2, Aimp2, Sox11, Hsd3b7, Cln3, Gdpd2, Sigirr, Baiap3, Lrch1, Lars2, Erg,
Nlrx1, Dpysl5, Tmprss11d, Fkbp6, Clcc1, Tmem145, Gsta3, Cdhr2, Glra3, Gpc4, Cdc7, Fam76b, Tmem190, C2ORF49, Pla2r1, Syce1, Aldoc, Ece2, Zcchc12, Pts, Atxn1, Ghrhr, Myoz1, Zmym3, Hoxd10,
Nipsnap3a, Prss50, Akr1b10, Cybb, Cdk20, Nenf, Mpzl2, Ssbp4, Scg2, Arhgap27, C2ORF68, Wif1, Wdr6, Esr1, Iqck, Hspa13, Atoh1, Zg16, Rxfp3, Nr2f6, Donson, Gpr35, Slc5a12, Sema4g, Bsx,
Rpp21, Parvg, Pitx2, Smpd2, NAT6, Tnrc6a, Miox, Grb10, Fbxo10, Esyt3, Hdc, Pomc, Asb4, Slc17a2, Chrm5, Gtf2h2, D2hgdh, Dnajc16, Pdik1l, Pcsk1, Tmem106c, Ripply3, Pla2g10, Anks6, Dync2h1,
Nipal4, Tac2, Actl7b, Ccl24, Ascl2, Gpr22, Mlc1, Serping1, Nlrc4, Apln, Oprd1, Nup155, Arl6, Anapc4, Galns, Agrp, Cd44, Cul7, Slc6a11, P2ry14, Frmpd2, Atxn2l, Epm2aip1, Arg1, Tbrg4,
Tbc1d10c, Gnb2, Gls, Lrrc42, Kmt5c, Sell, Thsd1, Cdk18, Avp, Ccn4, Acrv1, Mrgpre, Myh7, Podxl2, Kprp, Ngb, Slamf1, Rnf138, Cd180, Peg10, Hoxb8, Calcr, Coq8b, Nova1, Tmem95,
Slc12a4, Adcyap1, Alppl2, Arl10, Aatf, Retn, Adm, Lancl1, Rfx7, Ppm1n, Cartpt, Nr5a1, Il17f, Mesd, Pdilt, Il27ra, Nlrp5, Calr3, Zdbf2, Hand1, C17ORF80, Cd86, Cxcl10, Sod3, Magel2,
Cnn2, Tecta, Mybpc2, Ccne2, Gjd4, Get1, Rpl3l, Hook3, Hdac7, Amigo2, AW554918, Prpsap2, Top3a, Dcstamp, Arhgap36, Fezf1, Sectm1b, Oxt, Otp, Foxl1, Poldip3, CSHL1, Mpo, Sdc2, Gpc3,
Igf2, Mettl22, Isl1, Slc18a2, Odad4, Map3k15, Brd1, Rabl2, Krt14, Tacr3, C3ORF52, Accs, Hes7, Slc6a3, Chtf18, Rbmx2, F3, Anxa13, Grtp1, Gpr101, Pcsk1n, Dnase1l3, SULT1C3, Sytl4, Itln1,
Il6ra, G6pc1, Tmem176a, Slc22a16, Ddx39b, Tm4sf20, Cd200, Itih3, Fhl1, Mogat2, Eps8l1, Tfcp2, Frg1, Adgrg1, Stard3nl, Pkd1l1, Rnf139, Slc67a1, Pmch, Gpld1, Plac1, Chpt1, Zbtb5, Cyp26a1, Tm9sf4,
Fscn2

Down-regulated or lower (300):
Polr1e, Polrmt, Igf1r, Bms1, Polg, Tfip11, Sh3pxd2a, Sclt1, Hoxd1, Plekho1, Gramd1b, Fabp2, Taf1c, Tmem151b, Naif1, Zar1, Xaf1, Gpatch1, Sec14l4, Ctr9, Smcr8, Rassf3, Ranbp17, Ncapd2, Pcdhb8,
Ltb, Arap3, Tbx20, C1qtnf12, Ebag9, ZNF707, Gcdh, Ppp1cb, Atpaf1, Cog6, Supv3l1, Ccdc43, Cenatac, Robo3, C14ORF2, Recql, Msl2, C1ORF131, Atp5mg, Furin, Ddhd2, Cerk, Sgsh, Virma, Bag5,
Haus3, Hcfc1r1, Kpna4, Slc45a4, Pabpc1l, Rnf146, Arl4d, B4galnt3, Apex1, Capn3, Exoc2, Jakmip2, Dnajb14, Ccdc102a, Nsmce3, Rrp9, Tmem63b, Cstf1, Dhx37, Map1lc3a, Runx1t1, Ptpre, Ano7, Rnaseh2c, Arl6ip4,
Cpeb3, Wdr7, Ncbp1, Lgi1, Gucy1a2, Lmtk2, C14ORF169, Dcp2, Sall2, Asxl1, Cenpl, Atxn3, Mmp24, Bdp1, Prrt3, Pccb, Npm2, Kcna6, Dusp5, Cblb, Trim37, Ube2g1, Ehd1, Heg1, C6ORF106,
Pyroxd1, Ift20, Max, pc, Mob4, Ndufb6, Mon1a, Ubxn8, Rabep1, Paqr9, Dsc1, Lrig2, G0s2, Kctd6, Fam131b, Rnf220, Asap2, Yipf2, C1qtnf5, Tbc1d9, Abo, Arb2a, Togaram1, Tlk1, Cenpw,
Wdfy2, Glcci1, Slc45a1, Nup188, Sec23a, Thoc2, Aifm1, Paip1, Gdnf, Adra1d, Scn8a, Cep76, Wasf2, Pgp, Dimt1, C2ORF43, Gpr152, Lin7b, Unc50, Mfap3l, LOC101928220, Star, Rnf181, Diaph1, Xpot,
Ehbp1, Ncapd3, Fbxw7, Ccdc87, Atg9a, Dmxl1, Mphosph8, Fbxl15, Tsen54, KIAA0586, Rhobtb1, Plekhg4, Prpf39, Sun2, Ccdc91, Slc6a8, Ier5l, Ttc39b, Wwp1, Jph1, Trim16, Esf1, Asprv1, Mrpl49, Acox3,
Prkag1, Zkscan3, Plaa, Kcna1, Slc10a3, Fut9, Fbxl9, Btbd10, Tmem151a, Atp6v1e2, Sf3b5, Skic2, Tdp2, Kcnc3, Eml1, Cul9, Mlxip, Ica1, Zfp608, Gpr135, Zfp62, Vgll3, Rnf5, Lmnb1, Nudt19,
Gtf2h5, Fitm2, C1ORF116, Pdcd10, Ankrd33b, Cdk6, Ttc33, Flt4, Dph1, Srsf11, Eif5b, Ptcd3, Rasa3, Ucn, Fhip2b, Actr6, Stap1, Mypop, Hoxb5, Sntn, Dpm1, Srsf4, Wdr89, Ndufab1, Triobp,
Ppp1r14b, Ndufaf4, Ttc23, Ythdf1, Nit1, Dexi, Impa1, Cep295, Magi3, Tm4sf1, Peds1, Sec23ip, Gopc, Lypla2, Slc25a37, Dixdc1, Mrpl54, Zfp212, Scamp2, Ckm, Pdzd2, Bud13, Trim23, Ipo7, Dda1,
Rnf157, Tank, Mre11a, Evi5, Ccdc85b, Zfp629, Rab11fip5, Entpd7, Itsn2, Tmem134, Gapdhs, Nploc4, Rnf4, Tesc, Timm10, Ddit4, Tmem170, Adcy9, Acad11, Gemin8, Mllt6, Zzz3, Dstyk, Nup85, Rps19bp1,
Sgf29, Gmppa, Rgp1, Bcl2l15, Mrpl3, Kctd18, Lzts1, Ankrd7, Ppm1h, Tent4a, Sorbs1, Il13, Il12b, Prrg2, Pls1, Ttc9, Tmem216, Manea, Grin2a, Coro1b, Bcor, Poldip2, Svip, Slc25a40, Kpna2
